neuronal ceroid lipofuscinosis 3
Caenorhabditis elegans, Alliance of Genome Resources disease annotations

A neuronal ceroid lipofuscinosis that is characterized by juvenile-onset of progressive dementia, seizures, and progressive visual failure and an ultrastructural pattern of lipopigment with a 'fingerprint' profile and has material basis in homozygous or compound heterozygous mutation in the CLN3 gene on chromosome 16p11.

Identifier: DOID:0110731
Synonyms: Batten disease; Batten Spielmeyer Vogt disease; CLN3; CLN3-RELATED DISORDER; CLN3-related neuronal ceroid lipofuscinoses; CLN3-related neuronal ceroid lipofuscinosis
Parent terms: is a autosomal recessive disease; is a neuronal ceroid lipofuscinosis
Evidence codes: IEA electronic annotation

Associated genes (6):
- clh-5 (Chloride channel protein): implicated via orthology, IEA based on Clcn3 (Mmu)
- cln-3.1 (Battenin): implicated via orthology, IEA based on CLN3 (Hsa), Cln3 (Mmu), YHC3 (Sce), cln3 (Dre)
- cln-3.2 (Battenin): implicated via orthology, IEA based on CLN3 (Hsa), Cln3 (Mmu), YHC3 (Sce), cln3 (Dre)
- cln-3.3 (Battenin): implicated via orthology, IEA based on CLN3 (Hsa), Cln3 (Mmu), YHC3 (Sce), cln3 (Dre)
- ppt-1 (Palmitoyl-protein thioesterase 1): implicated via orthology, IEA based on Ppt1 (Mmu)
- sbds-1 (Ribosome maturation protein SBDS): implicated via orthology, IEA based on SDO1 (Sce)
